retina (part 8 of 9)
Mus musculus, Alliance of Genome Resources curated wild-type expression

Identifier: EMAPA:17168
Parent terms: part of eye; part of eye posterior segment
Child terms with annotated genes: embryonic fissure (4); intraretinal space (3); optic disc (16); neural retina (2455); retina epithelium (667); retina limiting lamina (6); retina blood vessel (20)
Aspect: anatomical structure
Further genes annotated only to more specific terms: 1128

Genes expressed here, continued:
- Gzmm: (TS28, RT-PCR) PMID:23341629; (TS28, RT-PCR) PMID:15163632
- Dtd1: (TS22, RNA in situ) PMID:14681479
- Iftap: (TS28, RNA in situ) PMID:15226823
- Hes5: (TS22, RNA in situ) PMID:28675662; (TS28, RNA in situ) PMID:15226823; 10 more
- Cldn1: (TS23, RNA in situ) PMID:16602821; (TS28, RNA in situ) PMID:16602821
- Nnat: (TS28, RNA in situ) PMID:16602821; (TS28, western) PMID:28038958; 4 more
- Cpa3: (TS28, RNA in situ) PMID:15226823; (TS26, RNA in situ) PMID:15226823; 1 more
- Frmpd2: (TS23, RNA in situ) PMID:21267068
- U2af2: (TS27, RNA in situ) PMID:16033648; (TS21, RNA in situ) PMID:16033648
- Hspa8: (TS26, RNA in situ) PMID:8974842; (TS24, RNA in situ) PMID:8974842
- Bmp7: (TS20, RNA in situ) PMID:19449303; (TS28, RNA in situ) PMID:16602821; 1 more
- Dnajb9: (TS22, RNA in situ) PMID:14681479
- 4930447C04Rik: (TS28, RT-PCR) PMID:15703187
- Fat4: (TS20, RNA in situ) PMID:30862798; (TS17, RNA in situ) PMID:30862798; 1 more
- Doc2b: (TS28, RT-PCR) PMID:23341629
- Zfp354c: (TS24, immunohistochemistry) PMID:12070276
- Bcs1l: (TS21, immunohistochemistry) PMID:17049929
- 4833439L19Rik (RIKEN cDNA 4833439L19 gene): (TS28, RNA in situ) PMID:16602821; (TS23, RNA in situ) PMID:16602821
- Med1: (TS28, RT-PCR) PMID:21779340; (TS28, immunohistochemistry) PMID:21779340; 3 more
- Rrp15: (TS28, RNA in situ) PMID:17163456
- Psmc3: (TS22, RNA in situ) PMID:14681479
- Bace2: (TS28, RNA in situ) PMID:11032903; (TS22, RNA in situ) PMID:14681479
- Fgfr1: (TS23, RNA in situ) PMID:16602821; (TS21, immunohistochemistry) PMID:12209838; 7 more
- Tsc22d1: (TS21, RNA in situ) PMID:11180952; (TS20, RNA in situ) PMID:11180952; 5 more
- Ppp1r16b: (TS23, RNA in situ) PMID:16602821; (TS28, RNA in situ) PMID:16602821
- Ca12: (TS22, RNA in situ) PMID:14681479
- Eif3b (eukaryotic translation initiation factor 3, subunit B): (TS21, RNA in situ) PMID:16033648; (TS27, RNA in situ) PMID:16033648
- Eya3: (TS23, RNA in situ) PMID:19102749; (TS25, RNA in situ) PMID:19102749
- Sstr1 (somatostatin receptor 1): (TS23, RNA in situ) PMID:16602821
- Vdac1: (TS28, RNA in situ) PMID:16602821; (TS23, RNA in situ) PMID:16602821
- C1qtnf4: (TS28, RNA in situ) PMID:15226823; (TS24, RNA in situ) PMID:15226823; 2 more
- Adarb2: (TS22, RNA in situ) PMID:14681479
- Slc7a14: (TS28, RNA in situ) PMID:16602821; (TS28, RT-PCR) PMID:24670872
- Neurog2: (TS22, RNA in situ) PMID:14681479; (TS22, RNA in situ) PMID:9000438; 13 more
- Slc39a4: (TS22, RNA in situ) PMID:14681479
- Drd1: (TS28, RNA in situ) PMID:16602821; (TS23, RNA in situ) PMID:16602821; 1 more
- Mybl1: (TS22, RNA in situ) PMID:14681479; (TS21, RNA in situ) PMID:15618518
- Polr1e: (TS22, RNA in situ) PMID:14681479
- Xpo4: (TS28, RNA in situ) PMID:16602821
- Rbpms: (TS22, RT-PCR) PMID:14973295; (TS21, RNA in situ) PMID:16033648; 1 more
- Akap8: (TS22, RNA in situ) PMID:14681479; (TS23, RNA in situ) PMID:16602821; 1 more
- Etv6: (TS28, RNA in situ) PMID:16602821; (TS23, RNA in situ) PMID:16602821
- Pde1c: (TS22, RNA in situ) PMID:14681479; (TS22, RNA in situ) PMID:17953485; 2 more
- Cyp11a1: (TS26, immunohistochemistry) PMID:14576192
- Slc9a6: (TS28, knock-in reporter)
- Abcb8: (TS28, RNA in situ) PMID:16602821
- Rplp2: (TS28, RNA in situ) PMID:15226823
- Mau2: (TS22, RNA in situ) PMID:14681479
- Cxcr4: (TS23, RNA in situ) PMID:16602821; (TS28, RNA in situ) PMID:16602821
- 9130024F11Rik: (TS22, RNA in situ) PMID:17953485; (TS22, RNA in situ) PMID:14681479
- Cep120: (TS28, RNA in situ) PMID:16602821; (TS23, RNA in situ) PMID:21267068; 1 more
- Jag2 (jagged 2): (TS23, RNA in situ) PMID:16602821; (TS28, RNA in situ) PMID:16602821; 1 more
- Steap1: (TS28, RNA in situ) PMID:16602821; (TS23, RNA in situ) PMID:16602821
- Wnk1: (TS28, RNA in situ) PMID:16602821; (TS23, RNA in situ) PMID:16602821; 1 more
- Mdm2: (TS28, western) PMID:22714890; (TS28, RT-PCR) PMID:22714890; 1 more
- Homer3: (TS22, RNA in situ) PMID:32070057; (TS22, immunohistochemistry) PMID:32070057
- Fam3c: (TS28, RT-PCR) PMID:15163632
- Rxrb: (TS27, northern) PMID:10490294; (TS22, northern) PMID:10490294; 6 more
- Bambi: (TS22, RNA in situ) PMID:14681479
- Cxcl1: (TS28, RNA in situ) PMID:16602821; (TS23, RNA in situ) PMID:16602821
- Tuft1: (TS28, RT-PCR) PMID:23341629
- Nrxn1 (neurexin I): (TS21, RNA in situ) PMID:36395107
- Dna2 (DNA replication helicase/nuclease 2): (TS21, RT-PCR) PMID:30333037
- Map2k7: (TS26, RNA in situ) PMID:9405446; (TS22, RNA in situ) PMID:9405446; 1 more
- Apex1 (apurinic/apyrimidinic endonuclease 1): (TS23, RNA in situ) PMID:21267068
- Fbln5: (TS28, RNA in situ) PMID:16602821
- Cimip2c (ciliary microtubule inner protein 2C): (TS23, RNA in situ) PMID:16602821
- Mmd: (TS23, RNA in situ) PMID:21267068
- Gabra6: (TS23, RNA in situ) PMID:16602821; (TS28, RNA in situ) PMID:16602821
- Ehf: (TS28, RNA in situ) PMID:16602821; (TS23, RNA in situ) PMID:16602821
- Nfe2l2: (TS22, RNA in situ) PMID:14681479
- Sostdc1: (TS23, RNA in situ) PMID:16602821; (TS28, RNA in situ) PMID:16602821
- Tial1: (TS27, RNA in situ) PMID:16033648; (TS21, RNA in situ) PMID:16033648
- Paip2: (TS28, RT-PCR) PMID:23341629
- Retreg2: (TS23, RNA in situ) PMID:21267068
- Hacd3: (TS23, RNA in situ) PMID:16602821; (TS28, RNA in situ) PMID:16602821
- Memo1: (TS22, RNA in situ) PMID:14681479
- Slc16a3: (TS23, RNA in situ) PMID:16602821; (TS28, RNA in situ) PMID:16602821; 1 more
- Eif4a1: (TS27, RNA in situ) PMID:16033648; (TS21, RNA in situ) PMID:16033648
- Lrrc41: (TS22, RNA in situ) PMID:15226823
- Vcam1 (vascular cell adhesion molecule 1): (TS26, RT-PCR) PMID:12837626; (TS28, RNA in situ) PMID:16602821; 1 more
- Trim27: (TS21, RNA in situ) PMID:15618518
- Cdca7: (TS22, RNA in situ) PMID:14681479
- Lingo1: (TS23, immunohistochemistry) PMID:30201307; (TS21, immunohistochemistry) PMID:30201307; 3 more
- Cdk14 (cyclin dependent kinase 14): (TS22, RNA in situ) PMID:14681479
- Ercc5: (TS23, RNA in situ) PMID:16602821; (TS28, RNA in situ) PMID:16602821
- Il1rl1: (TS25, immunohistochemistry) PMID:7883081
- Slc25a21: (TS28, RT-PCR) PMID:19825180
- Zik1: (TS28, RT-PCR) PMID:23341629
- Hnrnpa3: (TS21, RNA in situ) PMID:16033648; (TS27, RNA in situ) PMID:16033648
- Ppt1: (TS22, RNA in situ) PMID:14681479
- Slc1a6: (TS23, RNA in situ) PMID:16602821; (TS28, RNA in situ) PMID:16602821
- Kif2c: (TS23, RNA in situ) PMID:21267068
- Rgs8: (TS28, RNA in situ) PMID:16602821
- Snrnp35: (TS27, RNA in situ) PMID:16033648; (TS21, RNA in situ) PMID:16033648
- Tyrp1: (TS28, RT-PCR) PMID:26876013
- Ntrk2: (TS23, RNA in situ) PMID:16602821; (TS28, RNA in situ) PMID:16602821
- Mdm4: (TS28, western) PMID:22714890; (TS28, RT-PCR) PMID:22714890
- Gpr37 (G protein-coupled receptor 37): (TS23, RNA in situ) PMID:16602821; (TS28, knock-in reporter); 2 more
- Eya2: (TS28, RNA in situ) PMID:15226823; (TS22, knock-in reporter) PMID:33715274; 1 more
- Ntrk3 (neurotrophic tyrosine kinase, receptor, type 3): (TS28, RNA in situ) PMID:16602821; (TS22, RNA in situ) PMID:14681479
- Rrp8: (TS28, RNA in situ) PMID:16602821; (TS23, RNA in situ) PMID:16602821
- Dynll1: (TS23, RNA in situ) PMID:16602821; (TS28, RNA in situ) PMID:16602821
- Abcg4: (TS22, RNA in situ) PMID:14681479
- Nmi: (TS28, RT-PCR) PMID:23341629
- Ptbp3: (TS21, RNA in situ) PMID:16033648
- Sema4g: (TS27, RNA in situ) PMID:10495281
- Aurkaip1: (TS22, RNA in situ) PMID:14681479
- Mir219a-1 (microRNA 219a-1): (TS28, RT-PCR) PMID:17597072; (TS26, RT-PCR) PMID:17597072; 2 more
- Ephb6: (TS22, RNA in situ) PMID:14681479; (TS23, RNA in situ) PMID:12971893; 2 more
- Pdxp: (TS22, RNA in situ) PMID:14681479
- Ranbp2 (RAN binding protein 2): (TS28, RT-PCR) PMID:11353387
- Sh2d1a: (TS28, RT-PCR) PMID:23341629
- Tdrd12: (TS27, RNA in situ) PMID:16033648; (TS21, RNA in situ) PMID:16033648
- Srsf6: (TS27, RNA in situ) PMID:16033648; (TS21, RNA in situ) PMID:16033648
- Cp: (TS28, RNA in situ) PMID:16602821; (TS28, RT-PCR) PMID:23341629
- Aspm: (TS28, RNA in situ) PMID:16602821
- Klf7: (TS27, RNA in situ) PMID:15618518; (TS21, RNA in situ) PMID:15618518
- Arnt2: (TS25, RNA in situ) PMID:12502753; (TS27, RNA in situ) PMID:12502753; 2 more
- Hacd4: (TS23, RNA in situ) PMID:16602821; (TS28, RNA in situ) PMID:16602821
- Agrn: (TS27, RNA in situ) PMID:15226823; (TS26, immunohistochemistry) PMID:11018052; 2 more
- Rnf20: (TS21, RNA in situ) PMID:15618518
- Tbp: (TS27, RNA in situ) PMID:15226823; (TS28, RT-PCR) PMID:15939381; 4 more
- Tceal9: (TS21, RNA in situ) PMID:33100228
- Srgap3: (TS23, RNA in situ) PMID:16602821; (TS28, RNA in situ) PMID:16602821; 1 more
- Kif11: (TS22, RNA in situ) PMID:14681479
- Bbc3: (TS28, RNA in situ) PMID:16602821
- Zfp207: (TS28, RNA in situ) PMID:16602821; (TS23, RNA in situ) PMID:16602821; 3 more
- Pld1: (TS19, RNA in situ) PMID:9307024; (TS22, RNA in situ) PMID:14681479
- Epha5: (TS21, knock-in reporter) PMID:19326470; (TS17, RNA in situ) PMID:9221918; 9 more
- Zfp280d: (TS23, RNA in situ) PMID:21267068
- Map3k12: (TS22, RNA in situ) PMID:14681479
- Nfil3: (TS23, RNA in situ) PMID:16602821; (TS28, RNA in situ) PMID:16602821
- Grhl1 (grainyhead like transcription factor 1): (TS23, RNA in situ) PMID:16602821; (TS28, RNA in situ) PMID:16602821
- AI606473: (TS22, RNA in situ) PMID:14681479
- Vim: (TS28, RT-PCR) PMID:23341629; (TS24, immunohistochemistry) PMID:18192284; 2 more
- Mapt: (TS21, RT-PCR) PMID:30333037; (TS22, RT-PCR) PMID:14973295
- Cyp4f13: (TS22, RNA in situ) PMID:14681479
- Ndufa10: (TS22, RNA in situ) PMID:14681479
- Atp11a: (TS28, RNA in situ) PMID:16602821
- Vash1: (TS28, RNA in situ) PMID:15226823
- Col9a3: (TS23, RNA in situ) PMID:16602821; (TS28, RNA in situ) PMID:16602821
- Adamts1: (TS22, RNA in situ) PMID:14681479
- Nxf7: (TS21, RNA in situ) PMID:16033648; (TS27, RNA in situ) PMID:16033648
- Ntn4: (TS28, RT-PCR) PMID:11038171; (TS28, RNA in situ) PMID:16602821; 1 more
- Tubb4a: (TS22, RNA in situ) PMID:14681479
- Crkl: (TS28, RNA in situ) PMID:16602821; (TS23, RNA in situ) PMID:16602821
- Hoxa2: (TS22, RNA in situ) PMID:14681479
- Spag5: (TS22, RNA in situ) PMID:14681479
- Usf2: (TS21, RNA in situ) PMID:15618518
- Dlst: (TS22, RNA in situ) PMID:14681479
- Ucp2 (uncoupling protein 2 (mitochondrial, proton carrier)): (TS21, RT-PCR) PMID:30333037
- Bex3: (TS21, RNA in situ) PMID:33100228
- Srpk1: (TS22, RNA in situ) PMID:14681479
- Atm: (TS22, RNA in situ) PMID:14681479; (TS28, RNA in situ) PMID:16602821
- Csrp1: (TS22, RNA in situ) PMID:14681479
- Adora2a: (TS23, RNA in situ) PMID:16602821; (TS28, RNA in situ) PMID:16602821
- Trim25: (TS22, RNA in situ) PMID:14681479
- Tnks2: (TS27, RNA in situ) PMID:15226823; (TS26, RNA in situ) PMID:15226823; 1 more
- Ephb3 (Eph receptor B3): (TS28, RT-PCR) PMID:23341629; (TS28, RNA in situ) PMID:16602821; 2 more
- Trim21: (TS28, RNA in situ) PMID:16602821; (TS23, RNA in situ) PMID:16602821
- Pcdhb5: (TS28, RT-PCR) PMID:18279309; (TS24, RT-PCR) PMID:18279309
- Atf7 (activating transcription factor 7): (TS28, RNA in situ) PMID:16602821; (TS23, RNA in situ) PMID:16602821
- Itga4: (TS22, RNA in situ) PMID:14681479
- Cemip2: (TS22, RNA in situ) PMID:14681479; (TS22, RNA in situ) PMID:17953485
- Adh5: (TS22, RNA in situ) PMID:14681479
- Smu1: (TS28, RNA in situ) PMID:16602821; (TS23, RNA in situ) PMID:16602821
- Sulf2: (TS17, knock-in reporter) PMID:17593974; (TS19, knock-in reporter) PMID:17593974; 1 more
- Kctd18 (potassium channel tetramerisation domain containing 18): (TS23, RNA in situ) PMID:16602821; (TS28, RNA in situ) PMID:16602821
- Slc7a11: (TS28, RT-PCR) PMID:31396687; (TS28, western) PMID:31396687
- Hsd17b7: (TS22, RNA in situ) PMID:14681479
- Grm3: (TS23, RNA in situ) PMID:16602821; (TS22, RNA in situ) PMID:17953485; 2 more
- Spag9: (TS28, RNA in situ) PMID:16602821; (TS23, RNA in situ) PMID:16602821
- Trpv3: (TS28, RNA in situ) PMID:16602821; (TS23, RNA in situ) PMID:16602821
- Ptpro: (TS28, knock-in reporter)
- Bmi1 (Bmi1 proto-oncogene, polycomb ring finger): (TS22, RNA in situ) PMID:14681479; (TS23, RNA in situ) PMID:16602821; 1 more
- Mir335: (TS22, RT-PCR) PMID:17597072; (TS28, RT-PCR) PMID:17597072; 3 more
- Agap1: (TS23, RNA in situ) PMID:16602821; (TS28, RNA in situ) PMID:16602821
- Atg4b: (TS28, RNA in situ) PMID:16602821; (TS23, RNA in situ) PMID:16602821
- Gabrb2 (gamma-aminobutyric acid type A receptor subunit beta 2): (TS28, RNA in situ) PMID:16602821; (TS22, RNA in situ) PMID:17953485; 1 more
- Tsc22d3: (TS21, RNA in situ) PMID:15618518
- Rdm1: (TS21, RNA in situ) PMID:16033648; (TS27, RNA in situ) PMID:16033648
- Nf2: (TS22, RNA in situ) PMID:14681479
- Aimp1 (aminoacyl tRNA synthetase complex-interacting multifunctional protein 1): (TS19, RNA in situ) PMID:9770485
- Cnmd (chondromodulin): (TS28, RNA in situ) PMID:16602821; (TS23, RNA in situ) PMID:16602821
- Rps25 (ribosomal protein S25): (TS23, RNA in situ) PMID:16602821; (TS28, RNA in situ) PMID:16602821
- Dlx3 (distal-less homeobox 3): (TS23, RNA in situ) PMID:16602821; (TS22, RNA in situ) PMID:14681479; 1 more
- Gng7: (TS28, RNA in situ) PMID:16602821; (TS23, RNA in situ) PMID:16602821
- Pid1: (TS28, RT-PCR) PMID:23341629
- Cyp26a1: (TS21, RNA in situ) PMID:10490294; (TS19, RNA in situ) PMID:10906479; 11 more
- Dlx1 (distal-less homeobox 1): (TS21, RNA in situ) PMID:21875655; (TS21, RNA in situ) PMID:15618518; 10 more
- Folr1: (TS28, RT-PCR) PMID:23341629
- Tbk1: (TS22, RNA in situ) PMID:14681479
- Bsg: (TS20, immunohistochemistry) PMID:15037112; (TS26, RT-PCR) PMID:15037112; 7 more
- Colgalt2: (TS28, RNA in situ) PMID:16602821; (TS23, RNA in situ) PMID:16602821
- Raxos1: (TS28, RT-PCR) PMID:15703187; (TS28, RNA in situ) PMID:15703187
- Nars1: (TS22, RNA in situ) PMID:14681479
- Gadd45g (growth arrest and DNA-damage-inducible 45 gamma): (TS22, RNA in situ) PMID:14681479
- Ophn1: (TS28, RT-PCR) PMID:22119667; (TS28, western) PMID:22119667; 2 more
- Sass6: (TS23, RNA in situ) PMID:21267068
- Gak (cyclin G associated kinase): (TS28, RNA in situ) PMID:16602821
- Adcy2: (TS22, RNA in situ) PMID:14681479; (TS28, RNA in situ) PMID:16602821
- Atp6v0a1: (TS22, RNA in situ) PMID:14681479
- Crygf: (TS28, RT-PCR) PMID:15163632
- Ubn2: (TS28, RNA in situ) PMID:16602821; (TS23, RNA in situ) PMID:16602821
- Astn1: (TS23, RNA in situ) PMID:16602821; (TS28, RNA in situ) PMID:16602821
- Zfpl1: (TS28, RT-PCR) PMID:31609468; (TS27, RT-PCR) PMID:31609468; 1 more
- Msra: (TS28, RT-PCR) PMID:23341629; (TS22, RNA in situ) PMID:14681479
- Akr1a1: (TS22, RNA in situ) PMID:14681479
- Tbc1d1: (TS28, RNA in situ) PMID:15226823; (TS27, RNA in situ) PMID:15226823; 2 more
- Zic1: (TS26, RT-PCR) PMID:22024047; (TS22, RT-PCR) PMID:22024047; 5 more
- Sv2c: (TS22, RNA in situ) PMID:14681479
- F2rl2: (TS28, RNA in situ) PMID:16602821
- Nova1: (TS27, RNA in situ) PMID:16033648; (TS28, RNA in situ) PMID:16602821; 1 more
- Nr1h4: (TS27, RNA in situ) PMID:15618518; (TS21, RNA in situ) PMID:15618518
- Hk2: (TS22, RNA in situ) PMID:14681479
- Ina: (TS21, RT-PCR) PMID:30333037
- Ptch1: (TS27, RT-PCR) PMID:18417110; (TS27, RNA in situ) PMID:18417110; 5 more
- Psmb1: (TS23, RNA in situ) PMID:21267068; (TS23, RNA in situ) PMID:16602821; 1 more
- Sema3c: (TS23, RNA in situ) PMID:16602821; (TS28, RNA in situ) PMID:16602821; 2 more
- Ppp1r10: (TS26, RNA in situ) PMID:15226823; (TS27, RNA in situ) PMID:15226823
- Fabp3: (TS22, RNA in situ) PMID:14681479
- Parvb (parvin, beta): (TS22, RNA in situ) PMID:14681479
- B4galnt1: (TS22, RNA in situ) PMID:14681479
- Thrb: (TS26, western) PMID:19282790; (TS26, western) PMID:36631163; 28 more
- Atp6v0c: (TS28, RNA in situ) PMID:16602821; (TS22, RNA in situ) PMID:14681479; 1 more
- Krit1: (TS28, RNA in situ) PMID:12204286; (TS28, RNA in situ) PMID:16602821; 4 more
- Mbd3: (TS28, RNA in situ) PMID:16602821
- Prr12: (TS23, RNA in situ) PMID:16602821; (TS28, RNA in situ) PMID:16602821
- Kirrel2 (kirre like nephrin family adhesion molecule 2): (TS20, RNA in situ) PMID:20004188
- Galnt17: (TS22, RNA in situ) PMID:14681479
- Ldlr: (TS28, RT-PCR) PMID:19633360
- Prelp: (TS28, RT-PCR) PMID:23341629
- Tpi1: (TS21, RT-PCR) PMID:30333037; (TS22, RNA in situ) PMID:17626619; 1 more
- Adra1b: (TS28, RNA in situ) PMID:16602821
- Ttyh3: (TS28, RT-PCR) PMID:23341629
- Phip: (TS28, RNA in situ) PMID:16602821; (TS23, RNA in situ) PMID:16602821
- Tmem50b: (TS22, RNA in situ) PMID:14681479
- Ttc28: (TS23, RNA in situ) PMID:16602821; (TS28, RNA in situ) PMID:16602821
- Kif13a: (TS27, RT-PCR) PMID:16180235; (TS26, RT-PCR) PMID:16180235; 2 more
- Ube3a: (TS28, RNA in situ) PMID:16602821; (TS23, RNA in situ) PMID:16602821
- Zic4: (TS23, RNA in situ) PMID:16602821
- Cd200r2: (TS23, RNA in situ) PMID:21267068
- Thy1: (TS28, RT-PCR) PMID:15939381
- Pex14: (TS22, RNA in situ) PMID:14681479
- Cbfa2t3: (TS28, RNA in situ) PMID:16602821; (TS21, RNA in situ) PMID:19618476; 2 more
- Lasp1: (TS27, RNA in situ) PMID:15618518; (TS21, RNA in situ) PMID:15618518
- Or2y7: (TS28, RNA in situ) PMID:16602821
- Phlda1: (TS23, RNA in situ) PMID:21267068
- Hmgcs1: (TS22, RNA in situ) PMID:14681479
- Pdlim3: (TS28, RT-PCR) PMID:23341629
- P2rx3: (TS19, immunohistochemistry) PMID:12351197
- Diras1: (TS23, RNA in situ) PMID:16602821; (TS28, RNA in situ) PMID:16602821
- H1f10: (TS24, immunohistochemistry) PMID:28766996; (TS21, immunohistochemistry) PMID:28766996
- Hmgb1: (TS27, RNA in situ) PMID:15618518; (TS21, RNA in situ) PMID:15618518
- Bckdhb: (TS22, RNA in situ) PMID:14681479
- Pcbp2: (TS27, RNA in situ) PMID:16033648; (TS21, RNA in situ) PMID:16033648
- Synj1: (TS22, RNA in situ) PMID:14681479
- Slc25a22: (TS22, RNA in situ) PMID:14681479
- Cnih3: (TS22, RNA in situ) PMID:14681479
- Tec: (TS28, RNA in situ) PMID:16602821; (TS23, RNA in situ) PMID:16602821
- Foxd3: (TS28, RNA in situ) PMID:16602821; (TS21, RNA in situ) PMID:15618518
- Mthfs: (TS28, RT-PCR) PMID:23341629
- Pax7 (paired box 7): (TS22, RNA in situ) PMID:17953485; (TS22, RNA in situ) PMID:14681479
- Prodh2: (TS22, RNA in situ) PMID:14681479
- Sin3b: (TS24, RNA in situ) PMID:15226823; (TS26, RNA in situ) PMID:15226823; 5 more
- Sel1l3: (TS28, RT-PCR) PMID:23341629
- Dhrs3: (TS28, RNA in situ) PMID:16602821; (TS23, RNA in situ) PMID:16602821
- Atp5f1d: (TS22, RNA in situ) PMID:14681479
- Zbtb20: (TS22, RNA in situ) PMID:17953485; (TS22, RNA in situ) PMID:14681479; 2 more
- Mapk10: (TS28, RNA in situ) PMID:16602821; (TS23, RNA in situ) PMID:16602821
- Prdx6: (TS28, RNA in situ) PMID:16110338
- Prpf31: (TS28, RT-PCR) PMID:21283520; (TS23, RT-PCR) PMID:21283520
- Senp2: (TS23, RNA in situ) PMID:16602821; (TS28, RNA in situ) PMID:16602821
- Ier5: (TS28, RNA in situ) PMID:16602821; (TS23, RNA in situ) PMID:16602821
- Fgfr2: (TS22, RNA in situ) PMID:14681479; (TS23, RNA in situ) PMID:16602821; 1 more
- C4b: (TS28, RT-PCR) PMID:23341629
- Rps6ka1: (TS28, RNA in situ) PMID:16602821; (TS23, RNA in situ) PMID:16602821
- Krt18: (TS23, RNA in situ) PMID:16602821; (TS28, RNA in situ) PMID:16602821
- Aph1a: (TS24, RT-PCR) PMID:31609468; (TS28, RT-PCR) PMID:31609468; 3 more
- Pbx2: (TS21, RNA in situ) PMID:15618518
- Polr3d: (TS22, RNA in situ) PMID:14681479
- Ntn1: (TS23, RNA in situ) PMID:10381568; (TS28, RNA in situ) PMID:16602821; 1 more
- Nsd1: (TS27, RNA in situ) PMID:15618518; (TS26, RT-PCR) PMID:21779340
- Fbxl5: (TS28, RNA in situ) PMID:16602821; (TS23, RNA in situ) PMID:16602821
- Ddx3x: (TS22, RNA in situ) PMID:14681479
- Adrb3: (TS23, RNA in situ) PMID:16602821; (TS28, RNA in situ) PMID:16602821
- Creb3l4: (TS28, RNA in situ) PMID:16602821
- Eno1: (TS23, RNA in situ) PMID:16602821; (TS22, RNA in situ) PMID:14681479; 2 more
- Cyp27a1: (TS28, RNA in situ) PMID:16602821; (TS23, RNA in situ) PMID:16602821
- Pold3: (TS28, RNA in situ) PMID:16602821; (TS22, RNA in situ) PMID:14681479
- Spire2: (TS25, RNA in situ) PMID:20723621; (TS23, RNA in situ) PMID:20723621
- Ifit3: (TS22, RNA in situ) PMID:14681479
- Ca14: (TS22, RNA in situ) PMID:14681479; (TS22, RNA in situ) PMID:17626619
- Crnde: (TS20, RNA in situ) PMID:17444492; (TS24, RNA in situ) PMID:17444492
- Prdx3: (TS22, RNA in situ) PMID:14681479
- Ilk: (TS28, RNA in situ) PMID:15226823
- Rbm26: (TS21, RNA in situ) PMID:16033648; (TS27, RNA in situ) PMID:16033648
- Nxf1: (TS21, RNA in situ) PMID:16033648; (TS27, RNA in situ) PMID:16033648
- Abcc5: (TS22, RNA in situ) PMID:14681479
- Six5: (TS21, RNA in situ) PMID:15618518; (TS22, RNA in situ) PMID:14681479
- Col9a1: (TS22, RNA in situ) PMID:11180952; (TS24, RNA in situ) PMID:11180952; 2 more
- Kcnq3: (TS27, RNA in situ) PMID:15226823; (TS28, RNA in situ) PMID:15226823
- Cbr1: (TS22, RNA in situ) PMID:14681479
- Ascl1: (TS22, RNA in situ) PMID:14681479; (TS22, RNA in situ) PMID:8217843; 20 more
- Slc18a2: (TS22, RT-PCR) PMID:14973295; (TS22, RNA in situ) PMID:14681479
- Tle5: (TS22, RNA in situ) PMID:14681479
- Cdh15: (TS28, RNA in situ) PMID:16602821; (TS23, RNA in situ) PMID:16602821
- Mansc1: (TS22, RNA in situ) PMID:14681479
- Adamts18: (TS19, RNA in situ) PMID:27638769; (TS20, RNA in situ) PMID:27638769; 2 more
- Mpdz: (TS28, RT-PCR) PMID:15163632; (TS28, RNA in situ) PMID:16602821
- Ncan: (TS21, immunohistochemistry) PMID:15283989; (TS23, immunohistochemistry) PMID:15283989; 2 more
- Cysltr1: (TS23, RNA in situ) PMID:16602821; (TS28, RNA in situ) PMID:16602821
- Blk: (TS28, RNA in situ) PMID:16602821; (TS23, RNA in situ) PMID:16602821
- Mkrn2os: (TS28, RT-PCR) PMID:23341629
- Drosha (drosha, ribonuclease type III): (TS23, RNA in situ) PMID:16602821; (TS28, RNA in situ) PMID:16602821
- Mapk3: (TS28, western) PMID:21576358; (TS22, RNA in situ) PMID:14681479
- Nudt18 (nudix hydrolase 18): (TS24, RNA in situ) PMID:15226823
- Cfi: (TS28, RT-PCR) PMID:23341629
- Elk4: (TS28, RNA in situ) PMID:16602821; (TS23, RNA in situ) PMID:16602821; 1 more
- Erh: (TS22, RNA in situ) PMID:14681479
- Fus: (TS21, RNA in situ) PMID:16033648; (TS27, RNA in situ) PMID:16033648
- Hsd17b4: (TS22, RNA in situ) PMID:14681479
- Ddr2: (TS23, RNA in situ) PMID:16602821; (TS28, RNA in situ) PMID:16602821
- Hk1: (TS22, RNA in situ) PMID:14681479; (TS21, RT-PCR) PMID:30333037
- Pnpt1: (TS27, RNA in situ) PMID:16033648; (TS21, RNA in situ) PMID:16033648
- Prph2: (TS28, RT-PCR) PMID:17044933; (TS28, RT-PCR) PMID:30924851; 3 more
- Mir30b: (TS27, RNA in situ) PMID:33898453; (TS21, RNA in situ) PMID:33898453; 1 more
- Stau2: (TS21, RNA in situ) PMID:16033648; (TS27, RNA in situ) PMID:16033648; 1 more
- Nudc: (TS22, RNA in situ) PMID:14681479
- Trim37: (TS19, RNA in situ) PMID:11578880
- Phf21a: (TS27, RNA in situ) PMID:15618518
- Sybu: (TS28, western) PMID:16750881; (TS28, immunohistochemistry) PMID:16750881; 1 more
- Caprin1: (TS23, RNA in situ) PMID:16602821; (TS28, RNA in situ) PMID:16602821
- Mir128-1: (TS28, RT-PCR) PMID:19933188; (TS26, RT-PCR) PMID:19933188; 1 more
- Ndp: (TS28, RNA in situ) PMID:8789439
- Nr5a1: (TS27, RNA in situ) PMID:15618518; (TS21, RNA in situ) PMID:15618518
- Pitrm1: (TS22, RNA in situ) PMID:19877269
- Mobp: (TS28, RNA in situ) PMID:16602821
- Plce1: (TS20, RNA in situ) PMID:12752375
- Hr: (TS24, RNA in situ) PMID:10536052
- Wfdc1: (TS20, RNA in situ) PMID:19449303
- Zfp638: (TS21, RNA in situ) PMID:16033648; (TS27, RNA in situ) PMID:16033648
- Nrep: (TS28, RNA in situ) PMID:16602821
- Nr2c2: (TS22, RNA in situ) PMID:9593676; (TS28, RT-PCR) PMID:21779340
- Cmtr1: (TS24, RNA in situ) PMID:16110338; (TS27, RNA in situ) PMID:16033648; 2 more
- Tcf12: (TS22, RNA in situ) PMID:14681479; (TS28, RNA in situ) PMID:15226823; 2 more
- Hoxd3: (TS21, RNA in situ) PMID:15618518
- Tfap2d: (TS24, RNA in situ) PMID:12711551
- Calcb: (TS22, RNA in situ) PMID:14681479
- Rnpep: (TS27, RNA in situ) PMID:16033648; (TS21, RNA in situ) PMID:16033648
- Ackr1: (TS28, RNA in situ) PMID:16602821
- Ptdss1: (TS22, RNA in situ) PMID:14681479
- Rbm22: (TS27, RNA in situ) PMID:16033648; (TS21, RNA in situ) PMID:16033648
- Csl: (TS22, RNA in situ) PMID:14681479
- Ccl25: (TS28, RNA in situ) PMID:16602821
- Lamp2: (TS28, RNA in situ) PMID:16602821; (TS23, RNA in situ) PMID:16602821
- Ap2b1: (TS22, RNA in situ) PMID:14681479; (TS28, RNA in situ) PMID:16602821; 1 more
- Ncoa3: (TS23, RNA in situ) PMID:11087842; (TS27, RNA in situ) PMID:16033648; 1 more
- Sdhd: (TS22, RNA in situ) PMID:14681479
- Rbm11: (TS27, RNA in situ) PMID:16033648; (TS21, RNA in situ) PMID:16033648
- Tfdp1: (TS27, RNA in situ) PMID:15226823; (TS27, RNA in situ) PMID:15618518; 4 more
- Rasgrf1: (TS28, RNA in situ) PMID:16602821; (TS23, RNA in situ) PMID:16602821
- Scd2: (TS22, RNA in situ) PMID:14681479
- Unc5cl: (TS28, RNA in situ) PMID:16602821
- Crat: (TS22, RNA in situ) PMID:14681479
- Acvr1: (TS28, RNA in situ) PMID:16602821; (TS23, RNA in situ) PMID:16602821
- Got2: (TS27, RNA in situ) PMID:15226823; (TS22, RNA in situ) PMID:14681479
- Sema3b: (TS28, RNA in situ) PMID:16602821; (TS26, RT-PCR) PMID:21779340; 2 more
- Tceal1: (TS21, RNA in situ) PMID:33100228
- Pum1: (TS28, RNA in situ) PMID:15226823; (TS21, RNA in situ) PMID:16033648; 1 more
- Tfap2b: (TS20, RNA in situ) PMID:17444492; (TS21, RNA in situ) PMID:15618518; 9 more
- Tmpo: (TS28, RT-PCR) PMID:17044933; (TS26, RT-PCR) PMID:17044933; 3 more
- Chrna3: (TS28, RNA in situ) PMID:16602821; (TS23, RNA in situ) PMID:16602821
- Cdc42: (TS28, RT-PCR) PMID:17653061; (TS19, immunohistochemistry) PMID:17653061; 1 more
- Hars1: (TS22, RNA in situ) PMID:14681479
- Vamp8: (TS28, RT-PCR) PMID:23341629
- Emx2: (TS28, RNA in situ) PMID:16602821
- Man1a: (TS22, RNA in situ) PMID:14681479
- Efnb2: (TS23, RNA in situ) PMID:16602821; (TS28, RNA in situ) PMID:16602821; 3 more
- Aldh1a3: (TS24, RNA in situ) PMID:21148184; (TS23, RNA in situ) PMID:10906479; 14 more
- C130073F10Rik: (TS23, RNA in situ) PMID:21267068
- Casr: (TS28, RNA in situ) PMID:16602821; (TS23, RNA in situ) PMID:16602821
- Kazn: (TS28, RT-PCR) PMID:23341629
- Mars1: (TS22, RNA in situ) PMID:14681479
- Bcl2l2: (TS28, RNA in situ) PMID:16602821
- Cdh11: (TS23, RNA in situ) PMID:16602821; (TS28, RNA in situ) PMID:25126785; 8 more
- Cbx1: (TS22, RNA in situ) PMID:14681479; (TS28, RNA in situ) PMID:15226823; 1 more
- Cflar: (TS28, RNA in situ) PMID:16602821
- Gpr142: (TS26, RNA in situ) PMID:16378626
- 1700025G04Rik: (TS23, RNA in situ) PMID:21267068
- Napa: (TS23, RNA in situ) PMID:16602821; (TS28, RNA in situ) PMID:16602821
- Ntan1: (TS22, RNA in situ) PMID:14681479
- Sorl1: (TS27, RNA in situ) PMID:9510025; (TS26, RNA in situ) PMID:9510025
- Nmnat1: (TS22, RT-PCR) PMID:30166529; (TS25, RT-PCR) PMID:30166529; 2 more
- Trim5: (TS28, RNA in situ) PMID:16602821; (TS23, RNA in situ) PMID:16602821
- Mtmr6 (myotubularin related protein 6): (TS22, RNA in situ) PMID:14681479
- Cln5: (TS28, RNA in situ) PMID:16602821
- Srsf11: (TS21, RNA in situ) PMID:16033648; (TS27, RNA in situ) PMID:16033648
- Adgrg1: (TS27, RNA in situ) PMID:15226823; (TS23, RNA in situ) PMID:21267068
- Pabpc1: (TS27, RNA in situ) PMID:16033648; (TS21, RNA in situ) PMID:16033648
- Sart3: (TS21, RNA in situ) PMID:16033648
- Pcdhb19 (protocadherin beta 19): (TS28, RT-PCR) PMID:18279309; (TS24, RT-PCR) PMID:18279309
- Khdrbs1: (TS27, RNA in situ) PMID:16033648; (TS21, RNA in situ) PMID:16033648
- Dus2: (TS21, RNA in situ) PMID:16033648; (TS27, RNA in situ) PMID:16033648
- Rbm3: (TS27, RNA in situ) PMID:16033648; (TS21, RNA in situ) PMID:16033648
- Pmel: (TS28, RT-PCR) PMID:26876013; (TS22, RNA in situ) PMID:14681479
- Itpa: (TS22, RNA in situ) PMID:14681479
- Satb1 (special AT-rich sequence binding protein 1): (TS22, RNA in situ) PMID:14681479
- Col3a1: (TS28, RT-PCR) PMID:12874293
- H2ax: (TS21, western) PMID:27172884; (TS28, immunohistochemistry) PMID:32994318; 4 more
- Grik5: (TS24, RNA in situ) PMID:9051806; (TS26, RNA in situ) PMID:9051806; 2 more
- Nkain3: (TS23, RNA in situ) PMID:16602821; (TS28, RNA in situ) PMID:16602821
- Rbmy: (TS21, RNA in situ) PMID:16033648; (TS27, RNA in situ) PMID:16033648
- Rora (RAR-related orphan receptor alpha): (TS27, RT-PCR) PMID:19014374; (TS22, RNA in situ) PMID:14681479; 7 more
- Dkk2: (TS22, RNA in situ) PMID:14681479
- Gins1: (TS22, RNA in situ) PMID:14681479
- Nme7: (TS22, RNA in situ) PMID:14681479
- Akap6: (TS23, RNA in situ) PMID:16602821; (TS28, RNA in situ) PMID:16602821
- Cdc73 (cell division cycle 73, Paf1/RNA polymerase II complex component): (TS23, RNA in situ) PMID:16602821; (TS28, RNA in situ) PMID:16602821
- Camk1: (TS28, RT-PCR) PMID:31609468; (TS27, RT-PCR) PMID:31609468; 2 more
- Opa1: (TS28, RT-PCR) PMID:30333037
- Mapk1: (TS28, RNA in situ) PMID:15226823; (TS28, western) PMID:21576358; 1 more
- Rspo2: (TS28, RT-PCR) PMID:23341629
- Hnrnpf: (TS27, RNA in situ) PMID:16033648; (TS21, RNA in situ) PMID:16033648
- Btg4 (BTG anti-proliferation factor 4): (TS28, RNA in situ) PMID:16602821
- Cbfb: (TS22, RNA in situ) PMID:14681479
- Igsf21: (TS23, RNA in situ) PMID:21267068
- Fzd1: (TS28, RNA in situ) PMID:15226823; (TS22, RNA in situ) PMID:14681479
